Gene set: Air Pollutants, Occupational
Species: Homo sapiens
Database: Harmonizome dataset CTD Gene-Chemical Interactions
Link: http://ctdbase.org/detail.go?type=chem&acc=D000395
Set type: chemical
Association: gene-chemical associations by manual literature curation
Measurement: association by literature curation

Genes (22):
AMBP, CAT, ERCC2, GSTM1, HMOX1, IL10, IL13, IL1A, IL1B, IL1RN, IL33, IL4, IL5, OGG1, PARK7, SYN1, TH, TLR4, TNF, TREM2, TSLP, VEGFA
